Peptidase family C1
Homo sapiens, HGNC gene groups

Identifier: HGNC group 2109
Child terms with annotated genes: Cathepsins (CTS) (15)

Members (3):
- BLMH (bleomycin hydrolase)
- TINAG (tubulointerstitial nephritis antigen)
- TINAGL1 (tubulointerstitial nephritis antigen like 1)

Further genes annotated to more specific terms (15):
- CTSA (cathepsin A)
- CTSB (cathepsin B)
- CTSC (cathepsin C)
- CTSD (cathepsin D)
- CTSE (cathepsin E)
- CTSF (cathepsin F)
- CTSG (cathepsin G)
- CTSH (cathepsin H)
- CTSK (cathepsin K)
- CTSL (cathepsin L)
- CTSO (cathepsin O)
- CTSS (cathepsin S)
- CTSV (cathepsin V)
- CTSW (cathepsin W)
- CTSZ (cathepsin Z)
